Organism: Homo sapiens
Source: Harmonizome dataset DISEASES Text-mining Gene-Disease Association Evidence Scores
Set type: disease
Association: gene-disease associations from automated text-mining of biomedical literature
Measurement: association by text-mining

Genes (318):
APOLD1, APC, DEFB106B, PTGS2, ZIK1, MYO1A, KRT20, PRR15, SPRR2A, TEX30, CCND1, TYMS, CDX2, KRT7, PLEKHO1, ODC1, CABLES1, TP53, DCLK1, MLH1, KRAS, PLA2G2A, HNF4A, UNC5C, MUTYH,
NAALAD2, CCDC80, GRP, USP28, HLTF, CCNO, PCNA, ZKSCAN3, CEACAM1, SST, HRAS, KCTD5, MSRB3, MUC2, CDH1, VASH2, LEF1, CTNNB1, KIF18A, SPRR1A, NRAS, GLP2R, FABP1, GUCA2B, KIT,
ZNF135, MSH2, MAPK3, MMP7, PMS2, AXIN1, LGR5, ENO2, CALD1, PDGFRA, TFF3, HPGDS, PCSK1, CEACAM5, VIP, APBA3, DIS3, KLF5, MTHFR, BCO1, BCL9L, PAOX, SLC4A3, STC1, PRTN3,
SRPK1, EFNA1, EREG, CD44, ST18, PCSK5, PMEPA1, BAK1, TIMM13, SLC26A3, TIAM1, TNFRSF19, CDKN1A, INSM1, DNMT1, GAST, PROX1, UNC5A, CTNNA2, PTGES3, KLF10, PPARG, KLF4, BMAL1, CSNK2B,
CSN1S1, HES3, IL17F, CD34, CLDN1, CASP3, MECOM, MYOF, CHGA, NARS1, NOTCH1, AXIN2, CLDN7, PPAT, MTRR, TIA1, SMAD4, PIK3CA, GAN, RAB25, BCL9, SMURF1, ETV4, CEACAM6, CES2,
SLC31A1, SGK1, AKT1, NMU, WNT1, NTN1, MYC, ZNF410, MMP28, NBPF10, PTGES2, JUN, LY6E, ADGRE5, PPARD, NXN, BMP5, SAMM50, UGT2B4, MPO, TDG, SPN, SMC3, WNT5A, ADH7,
PARD6A, RETNLB, THBS4, PDCD5, GSTA3, GSTM1, GSTA2, NBPF8, STAT3, GSTA4, WNT3A, GSTA1, NOTCH2, MLNR, ANPEP, NOTCH2NLA, PODXL, PYCARD, SCRT1, NTS, MTHFD1, PTGES, LSR, SLC19A1, LRG1,
APAF1, DNMT3B, NFATC2, HCAR2, NOS2, PSAT1, MTOR, JAK3, TNF, MYRF, TGFBR1, GCG, TBCE, MIR19A, CLCN3, CNR2, MLN, BTC, GSTT4, GSTT1, ALDH3A1, PDPK1, AOX1, MIR96, TCF7L2,
CDX1, EGFR, DSC2, XPNPEP1, PPM1D, NCAM1, FLAD1, XRCC2, OXT, SOX17, CD5, PEG10, NKX2-2, ITIH4, EPCAM, IL23R, XPA, CTSB, ITGA2, APLP1, TSG101, ADH1A, ITGAM, KRT83, RORC,
NFIB, SYP, TGM1, HMGA2, IGHV1-2, TPH1, SLC17A5, MUC6, SMUG1, MAPK8, MUC1, SETD1A, GZMB, RHCE, BCL2, MUC5B, MIR31, MTDH, IARS1, RHD, TNFRSF10B, CD79A, GPNMB, MTR, YARS1,
POMC, ADH4, CCK, PIGF, SHMT1, DPYD, CALM3, CALM2, RECK, CALM1, HMOX2, OMG, FUT3, NCOA1, GFAP, LDHB, CRX, LIG1, IL1R1, TFF2, CXCL8, WNT2, ACTA1, PTGS1, POR,
PER3, ALOX5, ALPI, ADH1B, MALT1, TJP1, GSTP1, NMT1, CDSN, KLK7, FEN1, B3GAT1, AREG, CDKN2A, ITGA6, KLK3, APRT, MICA, ELAVL1, CAMK2G, SOD2, SLC4A1, XIAP, IGF2R, ALDH2,
IKBKB, RDX, IFNB1, PTN, TLR5, E2F3, NFKBIA, MIR145, PTEN, TGFB1, ADCYAP1, PMEL, KLRK1, MAPK1, CD55, FST, MSN, GPX1

Gene list: intestinal benign neoplasm
A gastrointestinal system benign neoplasm that is located_in the intestine. (Human Disease Ontology, DOID_4610)
